GO term: lipid metabolic process
Species: Caenorhabditis elegans
Database: Gene Ontology annotations
Description: The chemical reactions and pathways involving lipids, compounds soluble in an organic solvent but not, or sparingly, in an aqueous solvent. Includes fatty acids; neutral fats, other fatty-acid esters, and soaps; long-chain (fatty) alcohols and waxes; sphingoids and other long-chain bases; glycolipids, phospholipids and sphingolipids; and carotenes, polyprenols, sterols, terpenes and other isoprenoids.
Identifier: GO:0006629
Synonyms: lipid metabolism
Parent terms: is a primary metabolic process
Child terms with annotated genes: fatty acid metabolic process (162); neutral lipid metabolic process (22); phospholipid metabolic process (173); sphingolipid metabolic process (56); isoprenoid metabolic process (16); steroid metabolic process (38); lipid biosynthetic process (213); lipid catabolic process (147); lipid modification (80); ether lipid metabolic process (4); glycerolipid metabolic process (146); fatty acid derivative metabolic process (9); liposaccharide metabolic process (47)
Aspect: biological process
Further genes annotated only to more specific terms: 410
Evidence codes: IBA biological aspect of ancestor; IDA direct assay; IEA electronic annotation; IMP mutant phenotype

Genes annotated directly (12):
- klf-1 (Kruppel-like factor 1): involved in, IMP PMID:18680432
- nhr-80 (Nuclear hormone receptor family member nhr-80): involved in, IMP PMID:22511885
- sgk-1 (Serine/threonine-protein kinase sgk-1): involved in, IMP (occurs in intestine) PMID:27401555
- elo-2 (Long chain fatty acid elongase 2): involved in, IMP PMID:18424809; IEA
- ceeh-1 (Epoxide hydrolase 1): involved in, IDA PMID:18267101
- haf-4 (ABC-type antigen peptide transporter): involved in, IMP PMID:17202409
- nhr-62 (NR LBD domain-containing protein;Nuclear hormone receptor family member nhr-62): involved in, IMP (part of response to starvation) PMID:23935515
- nac-2 (Sodium-dependent high-affinity dicarboxylate transporter 2): involved in, IMP PMID:14678010
- pqm-1 (Zinc finger transcription factor pqm-1): involved in, IMP (occurs in intestine) PMID:27401555; IMP (happens during response to hypoxia) PMID:33009389
- lipl-5 (Lipase lipl-5): involved in, IMP PMID:31676440; IEA; IBA
- lin-29 (C2H2-type domain-containing protein;Zinc finger transcription factor lin-29): involved in, IMP PMID:27401555; IMP PMID:31974205
- ceeh-2 (Epoxide hydrolase 2): involved in, IDA PMID:18267101

Genes annotated directly: involved in, IEA (78):
- acdh-9 (Isobutyryl-CoA dehydrogenase, mitochondrial)
- acl-6 (Phospholipid/glycerol acyltransferase domain-containing protein;putative glycerol-3-phosphate acyltransferase, mitochondrial)
- acl-7 (Phospholipid/glycerol acyltransferase domain-containing protein)
- art-1 (putative very-long-chain enoyl-CoA reductase art-1)
- asm-2 (Sphingomyelin phosphodiesterase 2)
- atgl-1 (PNPLA domain-containing protein;Patatin-like phospholipase domain-containing protein atgl-1)
- B0035.13 (Fungal lipase-type domain-containing protein)
- B0524.2 (PNPLA domain-containing protein)
- C14E2.6 (Fungal lipase-type domain-containing protein)
- C39B5.14 (Fungal lipase-type domain-containing protein)
- C40H1.7 (Fungal lipase-type domain-containing protein;Lipase_3 domain-containing protein)
- C40H1.8 (Fungal lipase-type domain-containing protein)
- C40H1.9 (Fungal lipase-type domain-containing protein)
- C45B2.6 (phospholipase A2)
- D1054.1 (PNPLA domain-containing protein)
- dagl-2 (sn-1-specific diacylglycerol lipase)
- egl-8 (1-phosphatidylinositol 4,5-bisphosphate phosphodiesterase;1-phosphatidylinositol 4,5-bisphosphate phosphodiesterase beta egl-8;Phosphoinositide phospholipase C)
- elo-1 (Long chain fatty acid elongase 1)
- elo-3 (Putative fatty acid elongase 3)
- elo-4 (Putative fatty acid elongase 4)
- elo-5 (Long chain fatty acid elongase 5)
- elo-6 (Long chain fatty acid elongase 6)
- elo-7 (Elongation of very long chain fatty acids protein)
- elo-8 (Elongation of very long chain fatty acids protein;Very-long-chain 3-oxoacyl-CoA synthase)
- elo-9 (Elongation of very long chain fatty acids protein)
- F25A2.1 (Fungal lipase-type domain-containing protein)
- F28H7.3 (Fungal lipase-type domain-containing protein)
- F33D4.4 (Putative sphingolipid delta(4)-desaturase)
- F38E9.1 (PLCXc domain-containing protein)
- F46G10.4 (Fungal lipase-type domain-containing protein)
- F58B6.1 (Fungal lipase-type domain-containing protein)
- fat-1 (Omega-3 fatty acid desaturase fat-1)
- fat-2 (Delta(12) fatty acid desaturase fat-2;Fatty acid desaturase)
- fath-1 (Fatty acid 2-hydroxylase)
- gpcp-1 (Putative glycerophosphocholine phosphodiesterase GPCPD1 homolog 1)
- gpcp-2 (Putative glycerophosphocholine phosphodiesterase GPCPD1 homolog 2)
- gtnt-47 (Glycosyltransferase family 92 protein)
- H41C03.2 (Fungal lipase-type domain-containing protein)
- ipla-2 (Intracellular phospholipase A2)
- ipla-3 (Phospholipase A(2);phospholipase A2)
- ipla-4 (phospholipase A2)
- ipla-5 (PNPLA domain-containing protein)
- ipla-6 (PNPLA domain-containing protein)
- ipla-7 (PNPLA domain-containing protein)
- K08B12.1 (Fungal lipase-type domain-containing protein)
- K11E4.1 (Fungal lipase-type domain-containing protein)
- nte-1 (Patatin-like phospholipase domain-containing protein ZK370.4)
- nte-2 (Putative patatin-like phospholipase domain-containing protein M110.7)
- plc-1 (1-phosphatidylinositol 4,5-bisphosphate phosphodiesterase epsilon-1;Phosphoinositide phospholipase C)
- plc-2 (Phosphoinositide phospholipase C)
- plc-3 (1-phosphatidylinositol 4,5-bisphosphate phosphodiesterase gamma plc-3)
- plc-4 (Phosphoinositide phospholipase C)
- pll-1 (Phosphoinositide phospholipase C)
- srdf-2.1 (3-oxo-5alpha-steroid 4-dehydrogenase (NADP(+)))
- srdf-2.2 (3-oxo-5alpha-steroid 4-dehydrogenase (NADP(+)))
- srdf-3 (Polyprenal reductase)
- strt-7 (Phosphatidylcholine transfer protein)
- sur-5 (Acetoacetyl-CoA synthetase)
- T08B1.4 (Fungal lipase-type domain-containing protein)
- T09B9.3 (glycerophosphodiester phosphodiesterase family protein)
- T10B5.7 (Fungal lipase-type domain-containing protein)
- T12B3.3 (GP-PDE domain-containing protein)
- T21H3.1 (Fungal lipase-type domain-containing protein)
- T22G5.1 (GP-PDE domain-containing protein)
- ttm-5 (Putative sphingolipid delta(4)-desaturase/C4-monooxygenase)
- txt-4 (Fungal lipase-type domain-containing protein)
- txt-8 (Lipase ZK262.3)
- Y110A7A.7 (Fungal lipase-type domain-containing protein)
- Y46H3A.5 (Fungal lipase-type domain-containing protein)
- Y49E10.16 (Fungal lipase-type domain-containing protein)
- Y49E10.18 (Fungal lipase-type domain-containing protein)
- Y49E10.25 (Fungal lipase-type domain-containing protein)
- Y51A2B.4 (Fungal lipase-type domain-containing protein)
- Y51H4A.5 (Fungal lipase-type domain-containing protein)
- Y54G2A.45 (Fungal lipase-type domain-containing protein;Lipase_3 domain-containing protein)
- ZC155.4 (GP-PDE domain-containing protein)
- ZK1251.3 (3-oxo-5alpha-steroid 4-dehydrogenase (NADP(+)))
- ZK262.2 (Fungal lipase-type domain-containing protein)

Genes annotated directly: involved in, IEA; IBA (10):
fat-3 fat-4 lipl-1 lipl-2 lipl-3 lipl-4 lipl-6 lipl-7 lipl-8 plag-15

Genes annotated directly: involved in, IBA (6):
abhd-11.1, abhd-11.2, C09D4.4, spp-10, spp-8, Y39B6A.7
